# low-density lipoprotein particle remodeling

Organism: Rattus norvegicus
Source: Gene Ontology annotations
Aspect: biological process
Evidence codes: IDA direct assay; IEA electronic annotation; ISO sequence orthology; ISS sequence or structural similarity

The acquisition, loss or modification of a protein or lipid within a low-density lipoprotein particle, including the hydrolysis of triglyceride by hepatic lipase, with the subsequent loss of free fatty acid, and the transfer of cholesterol esters from LDL to a triglyceride-rich lipoprotein particle by cholesteryl ester transfer protein (CETP), with the simultaneous transfer of triglyceride to LDL.

Genes annotated directly (5):
- Pla2g12b (phospholipase A2, group XIIB): acts upstream of or within, ISO
- Lipc (lipase C, hepatic type): involved in, IDA PMID:8071607; IDA (part of positive regulation of lipid transport) PMID:9685400; ISO
- Mttp (microsomal triglyceride transfer protein): acts upstream of or within, ISO
- Pla2g2e (phospholipase A2, group IIE): acts upstream of or within, ISO
- Pla2g5 (phospholipase A2, group V): acts upstream of or within, ISO | involved in, ISS; ISO

Genes annotated directly: involved in, IEA; ISO (5):
- Abcg1 (ATP binding cassette subfamily G member 1)
- Mpo (myeloperoxidase)
- Pla2g2a (phospholipase A2 group IIA)
- Pla2g3 (phospholipase A2, group III)
- Pla2g7 (phospholipase A2 group VII)

Genes annotated directly: involved in, ISO (4):
Apoe, Apoa2, Apob, Pla2g10

Identifier: GO:0034374
Synonyms: LDL remodeling; LDL remodelling; low-density lipoprotein particle remodelling
Parent terms: is a plasma lipoprotein particle remodeling
